Organism: Drosophila melanogaster
Source: Gene Ontology annotations
Aspect: molecular function
Evidence codes: IDA direct assay; IEA electronic annotation

Genes annotated directly (2):
- Gcn5 (Gcn5 acetyltransferase): enables, IEA
- Ada2b (transcriptional Adaptor 2b): contributes to, IDA PMID:15340070

GO term: histone H3K9 acetyltransferase activity
Catalysis of the reaction: acetyl-CoA + histone H3 L-lysine (position 9) = CoA + histone H3 N6-acetyl-L-lysine (position 9).
Identifier: GO:0043992
Synonyms: histone acetylase activity (H3-K9 specific); histone acetyltransferase activity (H3-K9 specific); histone H3-K9 acetyltransferase activity; histone lysine N-acetyltransferase activity (H3-K9 specific)
Parent terms: is a histone H3 acetyltransferase activity
